# negative regulation of ectodermal cell fate specification (GO:0042666)

Organism: Homo sapiens
Source: miEAA, GO Annotations indirect mature

microRNAs (33):
hsa-miR-1-3p hsa-miR-1207-5p hsa-miR-142-3p hsa-miR-145-5p hsa-miR-149-3p hsa-miR-185-5p hsa-miR-1909-3p hsa-miR-192-5p hsa-miR-215-5p hsa-miR-27b-3p hsa-miR-3150b-3p hsa-miR-3937 hsa-miR-4306 hsa-miR-4644 hsa-miR-4654 hsa-miR-4728-5p hsa-miR-4763-3p hsa-miR-4769-5p hsa-miR-4784 hsa-miR-485-5p hsa-miR-486-3p hsa-miR-542-3p hsa-miR-548m hsa-miR-6721-5p hsa-miR-6722-3p
hsa-miR-6755-5p hsa-miR-6785-5p hsa-miR-6805-5p hsa-miR-6825-5p hsa-miR-6883-5p hsa-miR-7106-5p hsa-miR-765 hsa-miR-940
